Gene list: GOCC_CONDENSED_NUCLEAR_CHROMOSOME
Species: Mus musculus
Database: MSigDB 2026.2.Mm, GO cellular component
Description: condensed nuclear chromosome
Exact source: GO:0000794

Members (120):
- 4930447C04Rik (RIKEN cDNA 4930447C04 gene)
- Add3 (adducin 3)
- Ago3 (argonaute RISC catalytic subunit 3)
- Atf6b (activating transcription factor 6 beta)
- Blm (Bloom syndrome, RecQ like helicase)
- Brca1 (breast cancer 1, early onset)
- Brca2 (breast cancer 2, early onset)
- Brd4 (bromodomain containing 4)
- Ccnb1ip1 (cyclin B1 interacting protein 1)
- Cdx2 (caudal type homeobox 2)
- Chek1 (checkpoint kinase 1)
- Chmp1a (charged multivesicular body protein 1A)
- Dmc1 (DNA meiotic recombinase 1)
- Dnmt3l (DNA methyltransferase 3-like)
- Fkbp6 (FK506 binding protein 6)
- Gm14525 (predicted gene 14525)
- Gm1993 (predicted gene 1993)
- Gm2012 (predicted gene 2012)
- Gm2030 (predicted gene 2030)
- Gm20820 (predicted gene, 20820)
- Gm20824 (predicted gene, 20824)
- Gm20890 (predicted gene, 20890)
- Gm20911 (predicted gene, 20911)
- Gm21095 (predicted gene, 21095)
- Gm21117 (predicted gene, 21117)
- Gm21294 (predicted gene, 21294)
- Gm21858 (predicted gene, 21858)
- Gm21996 (predicted gene 21996)
- Gm28102 (predicted gene 28102)
- Gm28510 (predicted gene 28510)
- Gm28919 (predicted gene 28919)
- Gm28961 (predicted gene 28961)
- Gm29276 (predicted gene 29276)
- Gm29554 (predicted gene 29554)
- Gm29866 (predicted gene, 29866)
- Gm4297 (predicted gene 4297)
- Gm5934 (predicted gene 5934)
- Gm6121 (predicted gene 6121)
- H1f6 (H1.6 linker histone, cluster member)
- H2ax (H2A.X variant histone)
- H3f3c (H3 histone, family 3C)
- H3f4 (H3.4 histone, cluster member)
- Hmg20b (high mobility group 20B)
- Hormad1 (HORMA domain containing 1)
- Hormad2 (HORMA domain containing 2)
- Hspa2 (heat shock protein family A (Hsp70) member 2)
- Hus1 (HUS1 checkpoint clamp component)
- Hus1b (HUS1 checkpoint clamp component B)
- Iho1 (interactor of HORMAD1 1)
- Incenp (inner centromere protein)
- Kash5 (KASH domain containing 5)
- Kifap3 (kinesin-associated protein 3)
- Lig3 (ligase III, DNA, ATP-dependent)
- Lrpprc (leucine-rich PPR-motif containing)
- Mei4 (meiotic double-stranded break formation protein 4)
- Mlh1 (mutL homolog 1)
- Mlh3 (mutL homolog 3)
- Mre11a (MRE11A homolog A, double strand break repair nuclease)
- Msh4 (mutS homolog 4)
- Msh5 (mutS homolog 5)
- Ncapd2 (non-SMC condensin I complex, subunit D2)
- Ncapd3 (non-SMC condensin II complex, subunit D3)
- Ncapg (non-SMC condensin I complex, subunit G)
- Ncapg2 (non-SMC condensin II complex, subunit G2)
- Ncaph (non-SMC condensin I complex, subunit H)
- Ncaph2 (non-SMC condensin II complex, subunit H2)
- Nek2 (NIMA (never in mitosis gene a)-related expressed kinase 2)
- Nifk (nucleolar protein interacting with the FHA domain of MKI67)
- Nol6 (nucleolar protein family 6 (RNA-associated))
- P3h4 (prolyl 3-hydroxylase family member 4 (non-enzymatic))
- Plk1 (polo like kinase 1)
- Polb (polymerase (DNA directed), beta)
- Psmc3ip (proteasome (prosome, macropain) 26S subunit, ATPase 3, interacting protein)
- Rad1 (RAD1 checkpoint DNA exonuclease)
- Rad21 (RAD21 cohesin complex component)
- Rad21l (RAD21-like (S. pombe))
- Rad50 (RAD50 double strand break repair protein)
- Rad51 (RAD51 recombinase)
- Rad9a (RAD9 checkpoint clamp component A)
- Rad9b (RAD9 checkpoint clamp component B)
- Rcc1 (regulator of chromosome condensation 1)
- Rec8 (REC8 meiotic recombination protein)
- Rnf212 (ring finger protein 212)
- Rnf212b (ring finger protein 212B)
- Rpa1 (replication protein A1)
- Rrs1 (ribosome biogenesis regulator 1)
- Rsph1 (radial spoke head 1 homolog (Chlamydomonas))
- Shoc1 (shortage in chiasmata 1)
- Slx (Sycp3 like X-linked)
- Smc1a (structural maintenance of chromosomes 1A)
- Smc1b (structural maintenance of chromosomes 1B)
- Smc2 (structural maintenance of chromosomes 2)
- Smc3 (structural maintenance of chromosomes 3)
- Smc4 (structural maintenance of chromosomes 4)
- Stag3 (STAG3 cohesin complex component)
- Sun2 (Sad1 and UNC84 domain containing 2)
- Syce1 (synaptonemal complex central element protein 1)
- Syce1l (synaptonemal complex central element protein 1 like)
- Syce2 (synaptonemal complex central element protein 2)
- Syce3 (synaptonemal complex central element protein 3)
- Sycp1 (synaptonemal complex protein 1)
- Sycp2 (synaptonemal complex protein 2)
- Sycp2l (synaptonemal complex protein 2-like)
- Sycp3 (synaptonemal complex protein 3)
- Syn1 (synapsin I)
- Tex11 (testis expressed gene 11)
- Tex12 (testis expressed 12)
- Topbp1 (topoisomerase (DNA) II binding protein 1)
- Ttn (titin)
- Tubg1 (tubulin, gamma 1)
- Wapl (WAPL cohesin release factor)
- Xlr (X-linked lymphocyte-regulated)
- Xlr3a (X-linked lymphocyte-regulated 3A)
- Xlr3b (X-linked lymphocyte-regulated 3B)
- Xlr3c (X-linked lymphocyte-regulated 3C)
- Xlr4a (X-linked lymphocyte-regulated 4A)
- Xlr4b (X-linked lymphocyte-regulated 4B)
- Xlr5a (X-linked lymphocyte-regulated 5A)
- Xlr5b (X-linked lymphocyte-regulated 5B)
- Xlr5c (X-linked lymphocyte-regulated 5C)
